# CD93

Organism: Homo sapiens
Source: Harmonizome dataset Pathway Commons Protein-Protein Interactions
Set type: interacting protein
Association: protein-protein associations from low-throughput or high-throughput protein-protein interaction data
Measurement: association by data aggregation

CD93 molecule. The protein encoded by this gene is a cell-surface glycoprotein and type I membrane protein that was originally identified as a myeloid cell-specific marker. The encoded protein was once thought to be a receptor for C1q, but now is thought to instead be involved in intercellular adhesion and in the clearance of apoptotic cells. The intracellular cytoplasmic tail of this protein has been found to interact with moesin, a protein known to play a role in linking transmembrane proteins to the cytoskeleton and in the remodelling of the cytoskeleton. [provided by RefSeq, Jul 2008] (NCBI Entrez Gene Database, 22918)

Genes (39):
- ARHGAP15 (Rho GTPase activating protein 15)
- BAG4 (BAG cochaperone 4)
- BAG6 (BAG cochaperone 6)
- C1QA (complement C1q A chain)
- COL1A1 (collagen type I alpha 1 chain)
- COL1A2 (collagen type I alpha 2 chain)
- COL4A1 (collagen type IV alpha 1 chain)
- COL4A2 (collagen type IV alpha 2 chain)
- COL4A3 (collagen type IV alpha 3 chain)
- COL4A4 (collagen type IV alpha 4 chain)
- COL4A5 (collagen type IV alpha 5 chain)
- COL4A6 (collagen type IV alpha 6 chain)
- COPS5 (COP9 signalosome subunit 5)
- CRK (CRK proto-oncogene, adaptor protein)
- DCP1A (decapping mRNA 1A)
- DDX6 (DEAD-box helicase 6)
- DNAJB1 (DnaJ heat shock protein family (Hsp40) member B1)
- DNAJB12 (DnaJ heat shock protein family (Hsp40) member B12)
- DNAJB6 (DnaJ heat shock protein family (Hsp40) member B6)
- DNAJC7 (DnaJ heat shock protein family (Hsp40) member C7)
- DNAJC9 (DnaJ heat shock protein family (Hsp40) member C9)
- EDC3 (enhancer of mRNA decapping 3)
- F12 (coagulation factor XII)
- GIPC1 (GIPC PDZ domain containing family member 1)
- HSPA1B (heat shock protein family A (Hsp70) member 1B)
- HSPA1L (heat shock protein family A (Hsp70) member 1 like)
- HSPA2 (heat shock protein family A (Hsp70) member 2)
- KIR2DL2 (killer cell immunoglobulin like receptor, two Ig domains and long cytoplasmic tail 2)
- KNG1 (kininogen 1)
- MBL2 (mannose binding lectin 2)
- MLF2 (myeloid leukemia factor 2)
- MSN (moesin)
- MYD88 (MYD88 innate immune signal transduction adaptor)
- RANBP1 (RAN binding protein 1)
- SCYL1 (SCY1 like pseudokinase 1)
- SFTPA2 (surfactant protein A2)
- STUB1 (STIP1 homology and U-box containing protein 1)
- TENT5A (terminal nucleotidyltransferase 5A)
- UBQLN2 (ubiquilin 2)

Link: http://www.ncbi.nlm.nih.gov/gene/22918
